# somatic hypermutation of immunoglobulin genes

Organism: Homo sapiens
Source: Harmonizome dataset GO Biological Process Annotations 2025
Set type: biological process
Association: gene-biological process associations from curated gene annotations
Measurement: association by literature curation

Mutations occurring somatically that result in amino acid changes in the rearranged V regions of immunoglobulins. (Gene Ontology, GO_0016446)

Genes (9):
- MLH1 (mutL homolog 1)
- SAMHD1 (SAM and HD domain containing deoxynucleoside triphosphate triphosphohydrolase 1)
- PMS2 (PMS1 homolog 2, mismatch repair system component)
- MSH6 (mutS homolog 6)
- POLK (DNA polymerase kappa)
- MCM3AP (minichromosome maintenance complex component 3 associated protein)
- AICDA (activation induced cytidine deaminase)
- POLL (DNA polymerase lambda)
- HMCES (5-hydroxymethylcytosine binding, ES cell specific)

Link: http://amigo.geneontology.org/amigo/term/GO:0016446
